# RORB (RAR related orphan receptor B)

Organism: Homo sapiens
Source: ChIP-Atlas target genes
Method: ChIP-seq peaks within 1 kb of the transcription start site, averaged over public experiments; at most 1,000 genes are listed

Genes ranked by mean peak score (64):
- WDR74 (WD repeat domain 74)
- SIRT4 (sirtuin 4)
- HEXIM1 (HEXIM P-TEFb complex subunit 1)
- GSTA4 (glutathione S-transferase alpha 4)
- DNAJB4 (DnaJ heat shock protein family (Hsp40) member B4)
- POLDIP3 (DNA polymerase delta interacting protein 3)
- MTRNR2L2 (MT-RNR2 like 2 (pseudogene))
- USP17L5 (ubiquitin specific peptidase 17 like family member 5)
- USP17L30 (ubiquitin specific peptidase 17 like family member 30)
- USP17L29 (ubiquitin specific peptidase 17 like family member 29)
- USP17L28 (ubiquitin specific peptidase 17 like family member 28)
- USP17L27 (ubiquitin specific peptidase 17 like family member 27)
- USP17L26 (ubiquitin specific peptidase 17 like family member 26)
- USP17L25 (ubiquitin specific peptidase 17 like family member 25)
- USP17L24 (ubiquitin specific peptidase 17 like family member 24)
- ZBTB4 (zinc finger and BTB domain containing 4)
- POLR2A (RNA polymerase II subunit A)
- SRSF7 (serine and arginine rich splicing factor 7)
- MYLIP (myosin regulatory light chain interacting protein)
- CCDC80 (coiled-coil domain containing 80)
- PPP6R3 (protein phosphatase 6 regulatory subunit 3)
- NPAS4 (neuronal PAS domain protein 4)
- FSCN1 (fascin actin-bundling protein 1)
- TAF4 (TATA-box binding protein associated factor 4)
- FAM53C (family with sequence similarity 53 member C)
- CDC25C (cell division cycle 25C)
- CALM1 (calmodulin 1)
- ING1 (inhibitor of growth family member 1)
- EIF1 (eukaryotic translation initiation factor 1)
- SOCS1 (suppressor of cytokine signaling 1)
- C12orf57 (chromosome 12 open reading frame 57)
- CSKMT (citrate synthase lysine methyltransferase)
- C11orf98 (chromosome 11 open reading frame 98)
- SAV1 (salvador family WW domain containing protein 1)
- SETD5 (SET domain containing 5)
- TRMO (tRNA methyltransferase O)
- RBBP5 (RB binding protein 5, histone lysine methyltransferase complex subunit)
- GTF2A1 (general transcription factor IIA subunit 1)
- NXF1 (nuclear RNA export factor 1)
- NUP62 (nucleoporin 62)
- IL4I1 (interleukin 4 induced 1)
- ATF5 (activating transcription factor 5)
- EIF4A2 (eukaryotic translation initiation factor 4A2)
- POLR3D (RNA polymerase III subunit D)
- GPR137 (G protein-coupled receptor 137)
- ID4 (inhibitor of DNA binding 4)
- PFKFB3 (6-phosphofructo-2-kinase/fructose-2,6-biphosphatase 3)
- RND1 (Rho family GTPase 1)
- IER5 (immediate early response 5)
- P4HA1 (prolyl 4-hydroxylase subunit alpha 1)
- DDIT4 (DNA damage inducible transcript 4)
- SRSF3 (serine and arginine rich splicing factor 3)
- AFF1 (ALF transcription elongation factor 1)
- MED16 (mediator complex subunit 16)
- PPIA (peptidylprolyl isomerase A)
- FUS (FUS DNA/RNA binding protein)
- UBE2S (ubiquitin conjugating enzyme E2 S)
- PRDX1 (peroxiredoxin 1)
- LUC7L2 (LUC7 like 2, pre-mRNA splicing factor)
- FMC1-LUC7L2 (FMC1-LUC7L2 readthrough)
- FMC1 (formation of mitochondrial complex V assembly factor 1)
- MTF2 (metal response element binding transcription factor 2)
- ZNF561 (zinc finger protein 561)
- NRL (neural retina leucine zipper)
